GO term: protein tag activity
Species: Canis lupus familiaris
Database: Gene Ontology annotations
Description: A molecular function exhibited by a protein that is covalently attached (AKA tagged or conjugated) to another protein where it acts as a marker, recognized by the cellular apparatus to target the tagged protein for some cellular process such as modification, sequestration, transport or degradation.
Identifier: GO:0031386
Synonyms: protein tag; ubiquitin-like protein modifier
Parent terms: is a molecular tag activity
Aspect: molecular function
Evidence codes: IBA biological aspect of ancestor; IEA electronic annotation

Genes annotated directly (1):
- ISG15 (ISG15 ubiquitin like modifier): enables, IBA; IEA

Genes annotated directly: enables, IBA (17):
- A0A8I3Q655
- SUMO1 (small ubiquitin like modifier 1)
- RPS27A (ribosomal protein S27a)
- LOC100685053 (ubiquitin)
- A0A8I3NUE4
- UBA52 (ubiquitin A-52 residue ribosomal protein fusion product 1)
- NEDD8 (NEDD8 ubiquitin like modifier)
- A0A8I3MRX4
- ATG12 (autophagy related 12)
- A0A8I3NPP5
- UBC (ubiquitin C)
- A0A8I3PFZ3
- SUMO3 (small ubiquitin like modifier 3)
- A0A8I3P446
- LOC491788 (small ubiquitin-related modifier 1-like)
- UBB (ubiquitin B)
- UBL5 (ubiquitin like 5)
